Organism: Drosophila melanogaster
Source: Gene Ontology annotations
Aspect: biological process
Further genes annotated only to more specific terms: 561
Evidence codes: IEA electronic annotation

Genes annotated directly: involved in, IEA (5):
Akt, CG13344, Gcn2, Mkk4, TrpA1

GO term: cellular response to stress
Any process that results in a change in state or activity of a cell (in terms of movement, secretion, enzyme production, gene expression, etc.) as a result of a stimulus indicating the organism is under stress. The stress is usually, but not necessarily, exogenous (e.g. temperature, humidity, ionizing radiation).
Identifier: GO:0033554
Parent terms: is a response to stress; is a cellular response to stimulus
Child terms with annotated genes: DNA damage response (258); cellular response to starvation (86); stress-activated protein kinase signaling cascade (2); neuron projection regeneration (9); cellular response to heat (43); response to endoplasmic reticulum stress (92); cellular response to topologically incorrect protein (38); DNA protection (1); cellular response to water deprivation (1); regulation of translation in response to stress (2); cellular response to chemical stress (43); cellular response to cold (5); cellular detoxification of nitrogen compound (1); cellular response to anoxia (2); cellular response to hypoxia (30); cellular response to fluid shear stress (1); cellular response to sterol depletion (3); integrated stress response signaling (2)
